Drug Hypersensitivity Syndrome
Homo sapiens, DisGeNET, all sources

UMLS: C3541994
Class: Disease or Syndrome

Score 0.1 to 0.3 (2):
- ALK (ALK receptor tyrosine kinase)
- HLA-B (major histocompatibility complex, class I, B)

Score below 0.1, mostly text-mined (41):
HLA-A, HSPG2, CYP2C9, GPT, IL1A, IL1B, CCL17, NAT2, AKR1B1, ANK1, BRAF, TPP1, CRP, CYP2C19, CYP2C18, EBM, FDXR, FPR2, GZMB, HMGB1, IFNG, IL4, IL5, IL6, IL10,
IL13, IRF3, LCT, PPARG, TRIM27, TNF, TPO, TSHR, GNLY, IL22, SNX14, ZBP1, TSLP, IL33, EMB, SYT14
